MYO3B/Myo3b
Mus musculus, PTMsigDB

Category: kinase substrate sites curated by PhosphoSitePlus

Substrates and sites (1):
- Myo3b (myosin IIIB): T178; S171; T918; S887; T1246
